Dietzia sp. D5: curated Gene Ontology annotations
Source: UniProt-GOA
Evidence codes: IDA direct assay

FAD binding (molecular function, GO:0071949)
- U5S003 (Baeyer-Villiger monooxygenase 4): enables, IDA PMID:24949258

NADPH binding (molecular function, GO:0070402)
- U5S003: enables, IDA PMID:24949258

oxidoreductase activity, acting on paired donors, with incorporation or reduction of molecular oxygen, NAD(P)H as one donor, and incorporation of one atom of oxygen (molecular function, GO:0016709)
- U5S003: enables, IDA PMID:24949258
